# EGR3 (early growth response 3)

Organism: Homo sapiens
Source: ChEA3 tissue library, all tissues
Content: genes co-expressed with the factor in samples of this tissue

Co-expressed genes (300):
EGR2, NR4A1, KRT9, CSRNP1, CLK2P1, KDM6B, BTG2, NFKBID, LTN1, ARID5A, PER1, EGR1, JUND, EEIG1, FBRS, SERTAD1, BTBD19, SLC35G6, TRAV24, REPS2, ZNF807P, C10orf120, NPIPB4, EGR4, PRR30,
PPP1R2C, LRRC37A12P, RP11-578F21.4, JOSD1, GOLGA6L7, ZFP36, CAPZA3, RPL6P8, RP11-104H15.12, CCDC9, RP11-566K19.5, STUM, TBC1D28, GARIN6, NR4A3, PGGHG, RP11-404K5.2, REL, CCDC54, GARIN5B, FOSB, TMCO5B, SPATA3, PRM1, GTF2IP20,
TSPYL2, JUNB, OR7E156P, DRICH1, OR2H1, FOSL2, SPZ1, C20orf141, GOLGA6L22, RTP5, FAM209A, NRARP, SRRM5, SPANXN5, TMEM31, RP11-798K23.3, KIF2B, CABS1, LELP1, RNF151, DNAJB8, RP11-1379J22.7, SPATA31D1, HMGB4, TBATA,
GARIN3, TXNDC2, PRM2, SIAH2, ACTL7B, C3orf22, AC026150.6, RP11-613H2.1, SMCP, RP1-37M3.8, GOLGA8F, GTSF1L, RP11-360D2.1, CFAP144P1, RNF148, SKI, GOLGA6L2, TRIB1, CIC, GOLGA6L3P, KDM2A, MEX3B, PHF1, SPATA31F1, TSKS,
TMEM191C, FAM187B, SMAD7, RP11-1023L17.2, MEF2D, RP11-457D20.2, SLC6A10P, RP11-794C22.2, TSSK6, RNF133, AC130709.1, GOLGA6L6, RP11-384K6.6, UBQLN3, H1-7, GADD45B, BPIFA3, TEX44, C10orf62, CAMTA2, CTC-441N14.4, GOLGA6L10, CCDC188, TTLL8, CTB-134H23.2,
C20orf173, SETD1B, ZC3H12A, TNP1, HLA-F, MROH5, GOLGA6D, ZFHX3, GOLGA2P9, PRM3, RP11-244K5.6, PCSK4, SPPL2C, ZNF513, HOMER2P2, TBC1D3F, AC079753.4, NFKBIZ, FAM153B, PRNT, ODF1, LRTM3, GCLC, SPACA4, SPATA31E1,
MROH7, DNAJB7, SBNO2, FAM153A, CCDC185, RP11-974F13.5, LMNTD2, RP11-100G15.12, DUSP21, TMEM191A, SF1, RP11-526D8.7, TNFAIP3, SPATA31F2P, C17orf107, DUSP8, CTA-246H3.8, SUMO1P1, IRF2BP2, REXO1, ZDHHC19, FSCB, HOMER2P1, PHF2, ACSBG2,
TSSK3, TCP11, UBL4B, BHLHE40, SPATA31D5P, KRT74, RP11-486O13.5, RP11-483E23.2, ZBTB47, NDST2, GARIN1B, SPATA31C2, PRSS37, KLF10, RARA, TAMALIN, BRD2, NSUN4, RELB, RERE, PIM3, ZMIZ2, CREBBP, IQCF4P, ADAM6,
TPD52L3, ZBTB21, PGK2, OSM, GOLGA6B, TRIM17, ZMYND15, ELOA2, RP11-574K11.31, TRIM42, GOLGA6L5P, TMCO2, ACTRT2, RP11-727F15.14, SOFU1, ACSS1, PPTC7, NPIPB6, INHA, GOLGA2P6, ATG2A, BOD1L2, SUSD3, TPPP2, ASPDH,
HLA-V, SPATA31A1, NEFHP1, RP11-114H24.2, RP11-266L9.3, HPCA, ETNK2, RP11-98J23.1, KCNK4, TEX38, HECA, TTC7A, SPEM2, DUSP2, MIDN, CIMAP1D, PHF7, RP11-848G14.5, LOXHD1, PIRT, CALR3, CCR12P, RP11-958N24.1, EVX2, FNDC8,
CHD5, ABC13-47488600E17.1, RP11-124L9.2, SPATA31A3, SHANK1, TMPRSS4, TRBV7-3, SPEM1, HSFY1P1, OR7E101P, GSG1L, VN1R51P, JUN, USP36, SPATA31C1, AC007325.3, AC023491.1, AC000095.12, CH507-42P11.8, RNASEH1P2, LENG8, NFKB2, NUPR1, PLK3, TESK1,
SLC39A8, TBC1D3B, CRISP2, VN1R48P, RP11-632K20.6, SACK1C, PPP1R13B, REEP6, OR7E104P, DLGAP3, C21orf140, TMEM191B, LRRC37A6P, SPOCK2, NPIPB7, IRS2, MLLT6, FAM209B, LTBP3, SPATA32, RTL9, CTD-2336H13.1, MAPK8IP3, SPANXN1, RP11-274B21.2
